Organism: Homo sapiens
Source: LncTarD

Positively regulated targets (1):
- COPS7A (COP9 signalosome subunit 7A): Gastric cancer, transcriptional regulation, cell proliferation(+);cell metastasis(+);cell migration(+);cell invasion(+);tumorigenesis(+);cell growth(+);NF-kB signaling pathway(+); PMID 31409899

Regulator (lncRNA or gene): KRT19P3 (keratin 19 pseudogene 3)
